Organism: Homo sapiens
Source: ChEA3 tissue library, endocrine glands
Content: genes co-expressed with the factor in samples of this tissue

Co-expressed genes (300):
AZGP1P1, OR5P1P, DUSP29, AADACL3, VN1R76P, SRIP1, OR10K1, PYHIN5P, AC092421.1, OR51F3P, CTD-2267G17.2, CTC-360J11.7, OR8K5, SLC22A12, OR7E115P, CLUHP5, OR8D4, TSPY3, RP11-85L21.5, TSPY2, PUDPP1, TSPY8, RFKP2, RPSAP62, TRMT112P7,
RP11-126O22.6, SPPL2C, RP11-25C15.1, RP11-147B8.4, OR4K14, RP11-366M4.8, ENO1P2, ASNSP6, CFHR5, RP11-366M4.18, PPP1R26P5, FAM166AP3, RP11-504E21.1, CRISP1, AZGP1P2, TMCO5A, OR52B3P, IFNA4, PPP1R26P2, AC084121.17, MROH3P, RP11-368M16.10, ESRRAP1, MARK2P13, CTC-499B15.1,
SPATA31D2P, RP11-679I18.4, OR1G1, PADI6, TAS2R62P, RP11-347H15.2, RP11-546B8.6, CTD-2126E3.5, AC006466.5, RP11-348A7.1, PDX1, RP11-20B24.3, OR13C9, OR6B1, LPCAT2BP, PTBP1P, ZSWIM5P2, TSEN15P1, CH17-13I23.2, KRTAP5-8, RP11-378I6.2, FAM166AP2, TSPY10, VAX1, RP11-635O16.1,
FAM90A21P, TUBB4BP5, GAGE10, ZSWIM5P1, RP11-561N12.5, TP53TG3E, REXO1L4P, SPMAP1, XXBAC-B476C20.10, TMEM89, OR7E15P, CTBP2P7, ITM2BP1, RP11-160C18.4, RP5-1059H15.1, AC005014.5, RP11-379K17.5, IFNA16, SMARCE1P5, SNRPFP2, CIMIP7, CEND1P1, NPAS4, PLA2G2F, HM190170.1,
RP11-434C1.5, C3P1, ATOH1, LL0XNC01-116E7.5, AC136616.1, ZEB2P1, RP11-597A11.4, RP11-126O22.7, FRG2LP, DUX4L46, RP11-1084J3.1, AC023274.6, GUSBP10, RP11-681L4.2, IMPDH1P6, MTND5P3, C1GALT1P3, RP11-391J13.1, ABCD1P3, GAS2L2, RPL31P52, PPP2R2DP1, RP11-451O13.1, AK4P2, DUX4L34,
CTD-2022H16.1, SLAMF9, SLC38A8, KIF2B, RP11-306K13.1, KRT8P7, RP11-108N13.1, RIMKLBP1, CYP4F34P, CCT4P1, CTD-3088G3.4, TBC1D3P6, TRIM49D2, LMX1A, OR2T11, DNM1P48, RP11-44F14.4, AC027124.2, OR10G5P, FUNDC2P4, RP11-67H24.1, CH507-154B10.3, RP11-351I21.6, MRPS21P8, OR4C15,
KRT8P47, OR3A2, RP11-96K14.1, PCMTD1P7, RP11-3J11.1, RP11-323I15.2, RP11-108B14.4, RP11-184C23.4, POM121L10P, RBM22P5, AHCYP4, RP11-536C10.11, TRPC3, RP11-213G2.5, RP11-613H2.3, UNC93A, RP11-384B12.3, RP11-548K12.4, RP11-378J18.6, IL22RA2, TBX10, C4orf50, SLC25A5P6, OR5AW1P, RP11-19G24.2,
SSX7, CTB-50L17.2, RP11-358N4.3, HTR1B, RP11-1325J9.1, SNX33P1, PRB1, CYP4F2, HMGB3P5, RP11-83A24.1, RPS5P2, RP11-690C23.4, H1-8, TRIM49D1, OR7E111P, PRAMEF5, RP11-163O19.3, HMGA1P7, SPATC1, USP17L7, KCNH4, GS1-304P7.2, OR7E140P, SNAI3, RP11-287J9.1,
RP11-9M16.3, PFKFB1, RP11-331F4.1, COL6A4P2, SDCBPP2, CTD-2224J9.7, OR5B2, ZSWIM5P3, CTD-2110K23.1, RP11-807H22.6, AC112198.1, AFG3L2P1, CCIN, CCDC63, RP11-694I15.7, SPDYE20P, ETV3L, TP53TG3C, RP11-74E24.2, AF131216.1, AC087499.5, DUX4, CHRM1, RP11-744H18.1, CTD-2517O10.5,
PGC, CYP2G2P, DUSP8P2, RP11-548K12.3, LGALS16, PTMAP1, CTD-2119L1.1, PPP6R2P1, PPP1R10P1, NLRP6, FAM194C, GUCY2GP, LDHAL6DP, RP11-9E13.4, CEACAMP1, KCTD9P2, RP11-506H20.2, GRID2IP, CIMAP2, SCOCP1, GARIN1A, RP11-176H8.3, DUX4L37, SERBP1P3, ARMH1,
RP11-71B7.1, MGAT4D, RLBP1, MAFIP, SSX6P, CTD-2272G21.2, RP1-209B5.2, IGFL1P1, OLFM3, OR7E4P, USP17L8, NPB, ISX, OR10H4, CTA-292E10.7, RPL21P24, MICD, RP11-561O4.1, TERT, C16orf90, RPL21P1, LCE1E, RP11-576C12.1, SNRPCP14, USP17L20,
GJC3, PIGZ, RPL34P6, NOX3, DLK2, OR7E126P, SSX4, SSX4B, FAM197Y2, EEF1DP7, PRR23D2, NCAN, DRD5P1, TP53TG3F, RP11-378J18.10, HOXA2, FEN1P1, PDIA2, TUBG1P, UNC93B7, FXYD4, GOLGA6C, CLEC18B, GAPDHP55, TBC1D29P

Transcription factor: MYF5 (myogenic factor 5)
